GO term: mitochondrion localization
Species: Dictyostelium discoideum
Database: Gene Ontology annotations
Description: Any process in which a mitochondrion or mitochondria are transported to, and/or maintained in, a specific location within the cell.
Identifier: GO:0051646
Synonyms: establishment and maintenance of mitochondria localization; establishment and maintenance of mitochondrion localization; localization of mitochondria; localization of mitochondrion; mitochondria localization; mitochondrial localization
Parent terms: is a organelle localization
Child terms with annotated genes: mitochondrion distribution (15); establishment of mitochondrion localization (1)
Aspect: biological process
Evidence codes: IEA electronic annotation

Genes annotated directly (1):
- cluA (150 kDa protein): involved in, IEA

Further genes annotated to more specific terms (15):
DDB_G0277239, DDB_G0287315, DDB_G0276091, DDB_G0289737, comB, DDB_G0289465, dymA, DDB_G0278143, DDB_G0277685, DDB_G0278895, DDB_G0288031, DDB_G0272206, DDB_G0282223, DDB_G0282783, DDB_G0276089
